Organism: Homo sapiens
Source: DisGeNET, all sources
Class: Disease or Syndrome

Score below 0.1, mostly text-mined (7):
- IFNA1 (interferon alpha 1)
- IFNA13 (interferon alpha 13)
- PIGR (polymeric immunoglobulin receptor)
- S100A7 (S100 calcium binding protein A7)
- AIM2 (absent in melanoma 2)
- CLEC7A (C-type lectin domain containing 7A)
- NLRP3 (NLR family pyrin domain containing 3)

Disease: Mucosal Infection
UMLS: C1698484
